Disease: Cervical intraepithelial neoplasia grade 1
Species: Homo sapiens
Database: DisGeNET, all sources
UMLS: C0349458
Class: Neoplastic Process

Score 0.1 to 0.3 (1):
CDKN2A

Score below 0.1, mostly text-mined (74):
PDXP, H3P10, BCL2, MYC, TERC, TP53, IFNG, ACACA, ADCYAP1, CCND1, CA9, ENTPD1, CDC42, CDH1, CISH, CPE, DNMT1, EGFR, ESR1, FHIT, GATA3, HLA-DRB1, NR4A1, HRAS, HSPB1,
HSPB2, IFNA1, IFNA13, IL10, KLRC1, KRT7, MAL, MET, MGMT, MICB, MKI67, MMP1, MMP2, MPG, MRC1, MSI1, MTHFR, MUC1, NT5E, PAX1, PIK3CA, POU4F1, PTGS2, RBL1, CCL2,
PMEL, STIL, SOD2, SULT1A1, UBE2B, VIM, ZIC1, ZNF217, ST8SIA4, CFLAR, HSPB3, BMS1, KLRK1, PEG10, CADM1, NOP53, IGF2-AS, MIB1, CIP2A, AKTIP, ZNF671, JAM3, MIR34A, KLRC4-KLRK1
